SPTY2D1 (Homo sapiens): relations recorded in MSigDB transcription factor motif sets

SPTY2D1 has its expression controlled by ELK1; ETS1; GABPA; GABPB1; GABPB2; NRF1; PAX4; POU2F1; REPIN1.